Organism: Homo sapiens
Source: Enrichr library BioPlanet 2019
Set type: genes taking part in a curated pathway
Resource: https://tripod.nih.gov/bioplanet/

Genes (25):
BCL2, CRHR1, CXCL8, CYP11A1, CYP11B1, CYP17A1, CYP21A2, FOS, GJA1, GRK3, HSD3B1, HSD3B2, HSP90AA1, IL18, IL2, IVL, KRT1, KRT14, NOS3, NR4A1, NR4A2, POMC, STAR, SULT2A1, TLR4

Set: Corticotropin releasing hormone pathway
